Organism: Homo sapiens
Source: DSigDB
Evidence: PubChem bioassay activity

Targets (2):
- PPP5C (protein phosphatase 5 catalytic subunit): IC50 2.567 uM
- PPP1CA (protein phosphatase 1 catalytic subunit alpha): IC50 2.832 uM

Compound: Norcantharidin
